Organism: Schizosaccharomyces pombe
Source: Gene Ontology annotations
Aspect: biological process
Evidence codes: EXP inferred from experiment; IBA biological aspect of ancestor; IC inferred by curator; IEA electronic annotation; ISO sequence orthology; TAS traceable author statement

Genes annotated directly (12):
- ceo5 (TTC27 family TPR repeat-containing protein): involved in, ISO PMID:41806041
- SPOM_SPBC3E7.07C (ribosome-associated Tef1p biogenesis chaperone CHP1): involved in, IBA
- tti1 (TTT co-chaperone complex, armadillo-type fold subunit Tti1): involved in, EXP PMID:34686329
- tti2 (protein Tti2): involved in, EXP PMID:34686329
- sks2 (ribosome-associated molecular chaperone Sks2): involved in, ISO
- ssz1 (heat shock protein Ssz1): involved in, ISO
- hgh1 (protein hgh1): involved in, ISO
- hsp90 (Hsp90 chaperone): involved in, TAS PMID:34686329
- asa1 (ASTRA-associated protein 1 Asa1): involved in, IC PMID:34686329
- rng3 (UCS-domain protein Rng3): involved in, EXP PMID:19098712
- tel2 (TTT co-chaperone complex LRR repeat subunit Tel2): involved in, EXP PMID:34686329; IBA
- zuo1 (zuotin): involved in, IEA; IBA

GO term: 'de novo' cotranslational protein folding
The process of assisting in the correct noncovalent assembly of the ribosome-bound nascent chains of a multidomain protein whilst other parts of the protein are still being translated.
Identifier: GO:0051083
Synonyms: 'de novo' co-translational protein folding; multidomain protein assembly; nascent polypeptide association
Parent terms: is a 'de novo' protein folding
